Organism: Homo sapiens
Source: Harmonizome dataset COMPARTMENTS Text-mining Protein Localization Evidence Scores
Set type: cellular component
Association: protein-cellular component associations from automated text-mining of biomedical literature
Measurement: association by text-mining

Genes (29):
MSH3, MSH2, MSH6, MLH1, SLX4IP, ERCC1, TERF2IP, PMS1, PLRG1, PMS2, ERCC4, BCAS2, PCNA, XPA, RNASEH1, SLX4, WRN, FANCF, RAD23B, TERF2, CDC5L, PRPF19, EXO1, XPC, ERCC6,
OGG1, FXN, RAD52, HPRT1

Set: mutsbeta complex
A heterodimer involved in binding to and correcting insertion/deletion mutations. In human the complex consists of two subunits, MSH2 and MSH3. (Gene Ontology, GO_0032302)
